Organism: Bos taurus
Source: Gene Ontology annotations
Aspect: cellular component
Evidence codes: IEA electronic annotation; ISS sequence or structural similarity

Genes annotated directly (3):
- MAP2 (microtubule associated protein 2): is active in, IEA
- MYO1D (myosin ID): located in, ISS (part of dorsal plus ventral thalamus; part of pyramidal neuron)
- SEZ6 (seizure related 6 homolog): located in, IEA

GO term: apical dendrite
A dendrite that emerges near the apical pole of a neuron. In bipolar neurons, apical dendrites are located on the opposite side of the soma from the axon.
Identifier: GO:0097440
Parent terms: is a dendrite
